GO term: positive regulation of neutrophil chemotaxis
Species: Mus musculus
Database: Gene Ontology annotations
Description: Any process that increases the frequency, rate, or extent of neutrophil chemotaxis. Neutrophil chemotaxis is the directed movement of a neutrophil cell, the most numerous polymorphonuclear leukocyte found in the blood, in response to an external stimulus, usually an infection or wounding.
Identifier: GO:0090023
Parent terms: is a positive regulation of granulocyte chemotaxis; is a regulation of neutrophil chemotaxis; is a positive regulation of neutrophil migration
Regulates: positively regulates neutrophil chemotaxis
Aspect: biological process
Evidence codes: IDA direct assay; IEA electronic annotation; IMP mutant phenotype; ISO sequence orthology; ISS sequence or structural similarity

Genes annotated directly (20):
- Xcl1 (chemokine (C motif) ligand 1): involved in, IDA PMID:11181058
- Rac1 (Rac family small GTPase 1): involved in, IMP PMID:19625648; IEA; ISO
- Ccl19 (C-C motif chemokine ligand 19): involved in, ISS; ISO
- Ripor2 (RHO family interacting cell polarization regulator 2): involved in, IMP PMID:25588844
- Rac2 (Rac family small GTPase 2): involved in, IMP PMID:19625648; IEA; ISO
- Tirap (toll-interleukin 1 receptor (TIR) domain-containing adaptor protein): involved in, IMP PMID:18039275
- Il23a (interleukin 23, alpha subunit p19): involved in, IDA PMID:19289819
- Ccl21a (C-C motif chemokine ligand 21 (serine)): involved in, ISS; ISO
- C3ar1 (complement component 3a receptor 1): involved in, IMP PMID:16452172
- Myo1f (myosin IF): involved in, IMP PMID:29487067
- Camk1d (calcium/calmodulin-dependent protein kinase ID): involved in, IMP PMID:18400360
- Cd74 (CD74 antigen (invariant polypeptide of major histocompatibility complex, class II antigen-associated)): involved in, IDA PMID:19413900
- Mdk (midkine): involved in, IMP PMID:15509530
- C5ar1 (complement component 5a receptor 1): involved in, IMP PMID:16452172
- Edn1 (endothelin 1): involved in, ISO; IEA
- Lbp (lipopolysaccharide binding protein): acts upstream of or within, IMP (positively regulates neutrophil chemotaxis) PMID:12055258
- C1qbp (complement component 1, q subcomponent binding protein): involved in, ISS; ISO
- Nckap1l (NCK associated protein 1 like): involved in, IMP PMID:19015308
- Dysf (dysferlin): acts upstream of or within, IMP PMID:19286669
- Ccr7 (C-C motif chemokine receptor 7): involved in, IMP PMID:21051556; IEA; ISO

Genes annotated directly: involved in, ISO (6):
Ccl21b Cxcr2 Ednra Il1b Mospd2 Sell

Genes annotated directly: involved in, IEA; ISO (5):
Dapk2 Dnm1l Perp Thbs4 Mcu
